Organism: Homo sapiens
Source: Harmonizome dataset GO Biological Process Annotations 2015
Set type: biological process

Genes (24):
- BLOC1S4 (biogenesis of lysosomal organelles complex 1 subunit 4)
- BLOC1S5 (biogenesis of lysosomal organelles complex 1 subunit 5)
- SNAPIN (SNAP associated protein)
- MGARP (mitochondria localized glutamic acid rich protein)
- AP3M2 (adaptor related protein complex 3 subunit mu 2)
- AP3M1 (adaptor related protein complex 3 subunit mu 1)
- SPG7 (SPG7 matrix AAA peptidase subunit, paraplegin)
- DTNBP1 (dystrobrevin binding protein 1)
- KIF1A (kinesin family member 1A)
- KIF1B (kinesin family member 1B)
- HAP1 (huntingtin associated protein 1)
- NEFL (neurofilament light chain)
- SOD1 (superoxide dismutase 1)
- AP3S1 (adaptor related protein complex 3 subunit sigma 1)
- AP3S2 (adaptor related protein complex 3 subunit sigma 2)
- BLOC1S1 (biogenesis of lysosomal organelles complex 1 subunit 1)
- BLOC1S6 (biogenesis of lysosomal organelles complex 1 subunit 6)
- KIF4A (kinesin family member 4A)
- AP3B2 (adaptor related protein complex 3 subunit beta 2)
- AP3B1 (adaptor related protein complex 3 subunit beta 1)
- KIF3B (kinesin family member 3B)
- BLOC1S2 (biogenesis of lysosomal organelles complex 1 subunit 2)
- BLOC1S3 (biogenesis of lysosomal organelles complex 1 subunit 3)
- AP3D1 (adaptor related protein complex 3 subunit delta 1)

Set: anterograde axon cargo transport
The directed movement of organelles or molecules along microtubules from the cell body toward the cell periphery in nerve cell axons. (Gene Ontology, GO_0008089)
Link: http://amigo.geneontology.org/amigo/term/GO:0008089
